# beta-carotene metabolic process (GO:1901810)

Organism: Mus musculus
Source: miEAA, GO Annotations indirect mature

microRNAs (5):
- mmu-miR-343
- mmu-miR-204-5p
- mmu-miR-712-5p
- mmu-miR-3473c
- mmu-miR-211-5p
